microRNA set: phospholipid catabolic process (GO:0009395)
Species: Mus musculus
Database: miEAA, GO Annotations indirect mature

microRNAs (3):
mmu-miR-26a-5p mmu-miR-340-5p mmu-miR-9-5p
